GO term: ethanol dehydrogenase (NAD+) activity
Species: Saccharomyces cerevisiae S288C
Database: Gene Ontology annotations
Description: Catalysis of the reaction: ethanol + NAD+ = acetaldehyde + NADH + H+.
Identifier: GO:0120542
Parent terms: is a alcohol dehydrogenase (NAD+) activity
Aspect: molecular function
Evidence codes: EXP inferred from experiment; IEA electronic annotation

Genes annotated directly (4):
- ADH3 (alcohol dehydrogenase ADH3): enables, EXP PMID:3546317; IEA
- ADH1 (alcohol dehydrogenase ADH1): enables, EXP PMID:241323; EXP PMID:3546317; EXP PMID:4352908; EXP PMID:6985717; 1 more
- ADH2 (alcohol dehydrogenase ADH2): enables, EXP PMID:3546317; IEA
- ADH4 (alcohol dehydrogenase ADH4): enables, EXP PMID:3282541; IEA
